protein acetylation increased
Caenorhabditis elegans, WormBase phenotype annotations

Animals exhibit an increase in the covalent addition of an acetyl group to one or more native amino acid side chains in proteins.

Identifier: WBPhenotype:0002502
Parent terms: is a protein acetylation variant

Genes whose perturbation gives this phenotype (1):
- acer-1 (Acetyl-CoA hydrolase): (allele) WBPaper00046534
